Gene set: PMC4137125 F3
Species: Homo sapiens
Database: Enrichr library PFOCR Pathways 2023
Study: PMC4137125
Set type: genes read from a pathway figure of a published paper
Resource: https://pfocr.wikipathways.org/

Genes (10):
- IRS1 (insulin receptor substrate 1)
- PDK1 (pyruvate dehydrogenase kinase 1)
- AR (androgen receptor)
- ICAM1 (intercellular adhesion molecule 1)
- CAD (carbamoyl-phosphate synthetase 2, aspartate transcarbamylase, and dihydroorotase)
- TH (tyrosine hydroxylase)
- TGFB1 (transforming growth factor beta 1)
- TYR (tyrosinase)
- DPP4 (dipeptidyl peptidase 4)
- MMP2 (matrix metallopeptidase 2)
